NR2C2 (nuclear receptor subfamily 2 group C member 2) (part 2 of 3)
Homo sapiens, TFLink, small- and large-scale evidence

Targets, continued:
CAPN3, MFF, PLEC, ANAPC11, RNF25, EARS2, NME1, MRC2, NUDT5, MTFP1, SLC27A2, C2orf42, SLC1A6, IER5L, SNX7, STXBP5, MEF2A, REM1, FDXR, TMBIM4, SLC25A42, SKIL, CNIH3, RTN4IP1, CNOT9,
CFDP1, ACYP1, BLOC1S1, CREB3, MMP9, STXBP2, OSBPL2, MAPK1, SLC12A6, PCNX3, BRPF3, GNS, SLC67A1, RPL35, ZNF614, TICAM2, LIN37, IL5, PRPF31, SPHK2, MIF, C1GALT1C1, ICAM1, LYSMD4, C15orf61,
MAP3K7CL, NME2, IQCE, FARS2, KCNJ6, MS4A6E, DYRK1B, CCDC22, PDE8A, MYORG, PHF5A, MRPS18B, TRIM67, DORIP1, THUMPD3, DDX55, FBXO4, VRK1, DQX1, ZNF586, ZNRD2, ARNT, ZNF587B, CYP24A1, DIAPH1,
ZNF354A, ADGRF3, GIT2, NR2C2, KIF2C, DNASE1L1, HEXIM2, TK1, DYNLL1, ERH, MAD2L1, RANBP2, CSTF1, PI4KB, STK3, NOL4, ARHGAP15, MRPL19, TGFBR1, IMPA1, HGH1, LTAP1, FITM2, B4GALT6, EXOSC1,
LDAH, GNPTG, DENND3, XPO1, BRMS1L, DNAJC14, TRIM35, TMEM114, FCHO1, UTP25, PNKP, AKAP10, SLC25A32, WDR6, SNAP47, C16orf95, AK5, GMNC, NMI, SNRPF, ARL2, ATP5MC2, FOSB, VPS45, AARSD1,
ARMH4, EFL1, ZBTB48, MSANTD4, EXO1, ZNF225, STAM2, TARBP2, MID1IP1, PSMD2, PCBP4, ARIH2OS, DARS2, EOLA2, PLPPR2, SLC35B4, LYRM1, ADGRV1, NFRKB, DRG2, ALOX5, MED9, KIFC3, FAU, ZNF670-ZNF695,
ROBO2, DHX57, RASGRP4, KDM6B, TES, PCDHA11, TSNAX-DISC1, LRRC47, WDR48, TMEM128, KIAA0586, NFYA, OSER1, FRS2, PPP5D1P, PLCG2, CLDN6, PYCR2, CDC45, CAND1, PCGF3, MRPL18, DSC2, GPHN, SFTA2,
CDK12, WDR91, LEKR1, ARB2A, CDC6, H2BC18, HK2, MBNL2, DDX53, MAX, SUPT5H, GRK4, CIDEB, CFAP61, PIGBOS1, ZFP62, WRAP73, GPRIN2, TIGD7, ASTE1, ZNF592, VPS72, ZNF519, MAZ, TMEM209,
PTP4A3, TAFA5, AHR, DMAC2L, TMEM183A, ETAA1, XPO6, HAX1, OSBPL5, SLC25A16, ARRB1, DNAJA3, PICALM, S1PR4, DEPDC5, SPTBN4, HSP90B1, ARK2N, CIRBP, CMC1, PALM, PJA2, CBLN1, IL40, C19orf73,
NIBAN3, ZNF561, CRPPA, SLC22A31, CNGA4, WASHC3, MKRN2, NLRP6, DENND4B, ARMC5, ZMYND11, SDHAF4, ALKBH3, SORT1, MRPS26, CCL27, RCC1L, HECTD1, MYCL, HPCAL1, CRABP2, FAM133B, PPP1R12B, ZNF200, ZNF160,
C3AR1, ATPAF2, MRPL14, CACNA1D, USP34, DGCR6L, CEP170B, FAM89B, SCAF1, LIG3, FBXL6, CACNA1F, AVIL, SCP2, RAD18, ALG3, ZNF583, GOLGB1, GSTO1, UBXN1, WDR43, DAPK3, VDAC1, CNBP, ANKRD34B,
BLZF1, PLAGL1, S100A1, ZNF567, OR52N2, POLR2B, CNTNAP2, NUCB1, WIPF2, HACL2, ADORA2A, ERLIN1, SQOR, SRC, TXNL4B, MRPL43, FBXO31, NXT2, H1-2, CDC16, PIP5KL1, STX2, YY1AP1, NFATC1, CPPED1,
HOXC10, WDHD1, GPR176, SPPL3, DUS1L, UGDH, PCK1, CDCA7L, DENND5A, PRELID1, GEMIN8, ZNF808, DHX8, NFX1, IFT74, SPAG17, KLHDC2, NIPAL3, CRK, APPL1, WASF1, CUX1, SMIM14, AKIP1, RB1CC1,
TYMP, ZNF484, APOC1, CATSPERE, MAT2A, SYNRG, CALML4, UMPS, DBF4B, SELENOI, NARS1, CSDE1, MANSC1, PRMT3, YIPF4, FNIP1, NICN1, OSGEPL1, PPP4R4, SPAG9, ABHD18, UBE2F, IGLV6-57, ZNF503, U2SURP,
ZNF511-PRAP1, H2AC21, NLRX1, ABT1, SOST, PHF23, SLC35A2, SRSF10, SKP1, PHACTR4, PHF20L1, FASN, UFM1, EMC3, HARS2, LRRFIP2, GPANK1, ISOC2, GSTZ1, EIF3D, BCKDK, RPL26, EPCAM, AKAP1, HSF1,
VAPA, DUS2, FBXO24, PSMC2, KCNMB2, RFFL, TBC1D17, CADM1, RAB5C, NPLOC4, ZSCAN22, OCIAD1, KDM5B, GOLGA5, GIPR, ENOPH1, CFAP68, SELENOT, WDR33, EDEM3, MAPK3, TINF2, RNF187, TPI1, CCDC14,
CCT2, CBX3, RAD51AP1, ZSCAN21, SLC30A4, TOE1, MCUR1, ZC3H12C, B4GALT4, NAA50, ALDH1A2, JADE2, ZNF546, CPVL, ZNF320, PWP1, PLEKHF1, IGF1R, PINK1, NT5DC3, YBX3, CCNE2, C18orf32, PGM3, ZNF181,
RAD52, KDM3A, RRAS2, CCT5, ZNF655, MYO1E, ZNF304, MAEA, SCAND3, SIRT2, SULT1A1, NAV3, ZC3H15, VAMP8, ZC3HC1, LMNA, OBI1, MON1B, PSMC3IP, CYB5B, TTPAL, CD3D, DHRS3, METTL25, ACOT8,
APOLD1, FIGNL2, FAM174B, EVI5L, FBXO30, LEO1, IGKC, THOC6, PSMB6, INCENP, C12orf60, C6orf62, ZFYVE19, NUDT19, KLF16, SHC3, CREBZF, CPNE2, GRHPR, HNMT, CHMP7, RIF1, CALM3, RNF31, CILK1,
RPRD1B, RAPGEF6, MSRB3, SLC36A4, KDM8, KAT8, KLK13, IFT140, AP5M1, PDK3, GGNBP2, FAM240A, ITGAX, RBM8A, NLK, FAM53B, S100A13, SNX30, DNAJC12, MCF2L2, RXRB, DDX50, RAB2B, TMEM221, TBPL1,
GDPD1, BRD9, KRT10-AS1, GRHL1, RND3, TMPRSS7, PLAT, SLC25A36, SMARCE1, COA3, MAF1, EIF2AK3, RBBP5, SLC30A5, HINT3, LGALS9, CCDC88A, TRIM16, RPLP0, AGPAT1, EMC2, DAP, ZNF33A, CLASP2, GLRX3,
PSMD5, CIAO2A, WDR62, POLR1G, OLAH, ADPRM, MANEA, VDAC2, RAB2A, ATP2C1, TSC22D1, KLLN, CAV2, ADSL, RBM25, AIP, FBXO45, TMEM161B, PDE5A, TMEM102, ACTR1A, ZNF805, JUNB, WWC1, THBS1,
NUDT8, NDUFC2-KCTD14, SRSF11, ISL2, TMOD2, CENPO, XAB2, SEMA4B, SPC25, RPH3AL, GPALPP1, ACTR6, KREMEN1, ASB8, RARB, GIN1, SCLY, DHX29, PSME4, TLE1, ATP2B1, SNRPA1, PSMF1, PPP4R3B, SMARCC2,
BLVRB, EPS8L2, NUDCD3, EFNA1, DDHD1, ALG2, ZNF559, HEATR1, ANXA9, FIS1, KANSL3, FBXW5, UNK, SPDYC, GORASP1, SGF29, ZZZ3, TNFRSF19, FCHSD1, BCOR, SMAD3, SCFD1, SEC14L1, NF2, MRPS18A,
HBP1, BIRC7, HSD11B1L, FBXO16, HRC, ZNF317, FLAD1, TIMM10B, ZDHHC14, RBM27, RBM41, CD52, FEM1B, CKS2, PPFIA4, SHPRH, DAZAP1, ABCD3, BCL7B, NDUFB4, PLEKHO1, PODNL1, GTF2H4, PANK2, SCAF8,
SH2D6, NAF1, RAB10, CCDC124, ZNF487, ELMOD3, SKIC3, COX4I1, BCDIN3D, CPTP, FCRL3, UQCR11, PDGFRB, NGLY1, RARS1, LRRC27, SLC25A44, SLC39A7, COLQ, GRB2, MIS18BP1, LRRC37B, MED22, DET1, ZNF124,
ZNF414, NUP107, SF3A2, MDN1, FABP3, GRAMD2B, DGKD, SRF, OTOA, SCG3, RGP1, GNPNAT1, PPRC1, ELF1, DDX5, PHTF2, EPB41, EXOC2, JRK, THAP2, ACIN1, VAMP4, EXOSC3, BIN1, TUBB4B,
NDUFB9, NFS1, YWHAG, VPS33A, NAPG, TP53INP2, RETREG3, CUL4A, CREG2, UBE2J1, ATP6V1A, ZSWIM3, DECR2, RNF26, EFCAB6, CENPBD1P, TMEM198, TDRD3, ZNF514, EIF2AK1, RGL3, TMEM232, NUDCD2, ZCCHC4, PRRG2,
PNPT1, IBA57, KCTD5, STK32C, SLC19A2, ZNF10, EML3, LTBP3, LEPR, BAG1, PLXNB1, RPS14, VOPP1, CASZ1, SNAPC3, SEMA4A, PDCD7, SLF2, CTNNA2, DDX10, SOCS4, RBM26, HMGCR, PDE12, RPL18,
SEC63, AGPAT3, AP1S2, FASTKD2, P3H4, GPD1L, IQCK, CCDC148, CSNK2B, RANGRF, MORC3, RNF20, PRPF40A, B3GAT3, ARL6IP1, SIX5, CHKA, AP1G2, SSR2, TAPBP, UBE3D, PPP3CB, DDIT3, NMT2, ZNF565,
RC3H2, PLOD2, RFLNA, SAP18, TXN2, ZNF670, TMEM41B, SRPRA, NUP133, SAFB2, IL23A, CEP89, ZNF266, CWC25, ZGPAT, ACHE, SSBP1, GATAD2B, SPAG1, SFN, ASXL1, DENND2C, TMEM256-PLSCR3, VAT1, ZNF674,
ZBTB21, SNAI1, AKAP13, MELTF, C17orf75, JARID2, GDF5, ZNF841, UBR7, RNF5, AKR1D1, PRELID2, ARHGEF12, REXO2, LYPLAL1, TRAPPC3, AP5S1, GAS2, BBC3, PCM1, SWI5, COQ4, RBBP6, CHAF1A, CLUL1,
IFT46, ZGLP1, CORO7-PAM16, CTF1, USP54, SACK1H, UBE2W, ZNF460, ACTR3, ANGPTL8, WDR31, HABP2, NOLC1, CD79B, RPA1, R3HDM1, METTL23, RBM47, MRPL54, ARMC8, PRKD3, ADAMTS6, RPL39, PARP2, GRPEL2,
PRKAB1, ZNF582, WDR25, ESRRA, CRLF3, DCP1B, UCHL5, PSMC1, CBX5, CXCL2, TMEM38A, VPS11, RARS2, DUSP6, TMEM11, LHCGR, KIF20A, RLIG1, GDPD4, THEMIS2, PRLH, GIPC2, ALYREF, RNF215, MBNL1,
PCNP, C1orf216, GCHFR, SYS1, ID2, FKBP1A, DNAJC11, CIRSR, ZNF318, ZNF708, PRDX5, VPS26C, TSPYL4, RUFY1, PATZ1, MTRR, FYCO1, PKMYT1, VPS50, NMRK1, SPATA1, UBXN8, ARK2C, HDAC11, ZFPM1,
RMI2, ACKR2, CAPS2, SNW1, STYXL1, TAOK3, SAMD4B, EIF2B3, CNBD2, KDSR, ARL1, CRELD2, SRP72, TIMM21, TIPARP, MAFG, ALAD, SLC27A4, R3HCC1, NFKBIZ, ENO3, PEPD, NELFA, GDPGP1, UBL5,
CCDC61, RABGGTA, TSTD2, ZNF473, UBA6, NDUFC2, OXNAD1, TNFAIP3, KIAA1217, SERPINH1, TFPT, TMBIM6, FSCN1, VXN, CRAMP1, MTLN, PRR12, CDK3, CCDC71, FOXA3, FZD3, STAP2, AGPS, DRAM1, KDM2A,
C11orf86, CTSB, BRD3, ZNF333, PIP5K1A, CGREF1, SLC25A3, COMMD3, SBK3, KLHL12, KCTD21, INTS1, UBN1, HLCS, DPAGT1, MAN2C1, TBCD, CLDN2, NOL9, CP, GANAB, BRCC3, KXD1, NAXD, FBXO5,
CD72, PHYH, HSDL1, BTBD1, GATAD1, PPHLN1, CPSF4, SPINK5, ATRAID, ZNF804B, MRPS10, UBN2, MOBP, API5, SOS1, NUS1, ZNF862, CLINT1, MFN1, RNF146, STMN1, MIMS2, NME6, MIA-RAB4B, SLC37A3,
RPS11, MYO1G, CDCA8, GNA15, LRRC8A, MNAT1, BRWD1, TAB3, AFP, C8orf76, EMG1, FCSK, C19orf12, TSPAN33, DNAJB5, DCAF17, SEC61B, FANCI, INAFM1, MROH1, DDX21, GEMIN5, TMEM248, SESN2, ECHDC1,
BDP1, SDCCAG8, REXO4, VASH2, MYO5B, HDAC2, NIF3L1, YAP1, DMXL2, SLC6A6, VCPIP1, AP2M1, RPS3, TPP2, GATC, FAM168B, FAM13C, ADO, RNF123, MR1, ZDHHC8, CRISP1, TSACC, UQCRQ, PRKCE,
C9orf78, CDK11A, KIF3B, CCDC85C, PPP1CA, POLQ, TMEM50B, TRIM7, CKAP2, RPS18, SEC23IP, NPM1, BCS1L, ARHGEF1, SSMEM1, MUC6, RASAL2, H2AX, GAPDH, MBD3, ACSM4, MBD5, ATE1, SLC25A35, PIWIL1,
ENOX2, ARMH3, TAF2, ENY2, NUP155, CCDC8, SNRPA, RPAIN, PAN2, ARFIP2, ACP6, TSSK6, ZNF84, PIGV, BHLHE40, GLS, CAAP1, LRRC36, DCSTAMP, PDE7A, NELFE, XPNPEP1, ZFR, RAE1, MTERF4,
SAT2, ALKBH4, ZNF48, ZBTB38, MAB21L4, MLST8, SIK3, BTAF1, SLC9D1, WDR11, KITLG, DENND5B, CYB5R4, ABAT, NQO2, NLN, INTS4, SFPQ, SPCS2, CSRNP2, DPM3, TM2D2, LACTB, NSD2, SCAND1,
KATNIP, KLHDC4, HERPUD2, CMC2, RNF10, CFAP298-TCP10L, PEX39, ARHGEF16, PKHD1L1, DZIP3, NMT1, SP110, CRCP, KDM5A, PRR14L, RMDN3, LAMTOR1, HMGA1, AGXT, MTA3, LRGUK, BCCIP, RHPN1, ASB13, ZNF837,
MLH3, IDH1, WIPF1, CHM, RPL3, NUPR1, FBXL4, SNF8, CD164, CCNA2, KIF18A, ARSK, KCNJ2, AURKA, RGS6, BST1, IFT43, CASP9, MED26, DCLRE1B, GRK2, NFIA, SLC35B2, PYGM, ALDH1A1,
DDX51, THOC1, MRPS30, ST3GAL2, GPAA1, CASP6, PCK2, TCEA2, KRTAP2-4, HINT2, INPP5B, LSM8, RMND5B, CCDC187, RPS26, LATS1, SAAL1, DDX47, ATP6V0B, BRI3, NR3C1, ARL8A, SHFL, NAA15, PHC3,
TBC1D22A, SDE2, NFKBIA, HSPA14, TEX14, NAIF1, UBE2B, CSNK2A1, MRGBP, DRC8, SLC25A4, NEK8, ZNF747, USP16, DCUN1D3, CYBA, SPSB1, NFE2L1, RCSD1, PEX2, WDR83OS, DNAJB6, FCRLB, GAA, UQCR10,
PEX11B, PPFIA1, CLCC1, PARPBP, CCPG1, CCDC27, MEIOSIN, DTD2, RPL4, MIEN1, S100P, CCR7, HAPSTR1, ZCCHC8, NDST2, THOC2, FRYL, PHF19, PLCH1, VAMP7, USP40, ZNF223, ZKSCAN8, TRBV4-2, ANKS1A,
NCOA7, NOA1, NAA20, C11orf71, POLDIP2, AARS2, MYO1D, ESRP2, DCAF7, GADD45A, ITIH4, RAB40C, RRP36, COX11, CHTOP, ZNF408, TRIP12, ZNF420, TMEM43, PIK3R4, PPP4R3A, UQCC5, LLGL2, SF3A3, INTS11,
MIF4GD, SREK1IP1, C15orf40, ZCWPW1, NAPA, ACTR2, TIA1, ARL14EP, NCBP1, PEX7, POLL, SLC7A6OS, PEX12, SCYL1, SLC31A1, EML2, SUPT7L, GFUS, MAP3K3, DHX33, KIF1B, PIGU, SP6, AP1M1, SSBP4,
ZGRF1, CCNT1, TTC17, ALDH7A1, BTK, CKS1B, TMEM138, LIN7C, TAF13, PRDM15, MRPS23, ELP6, TRIB3, GNPDA2, MPZL3, EML1, P4HB, CGRRF1, PPTC7, TSPAN10, CCDC183, ITFG2, SEC11A, SRSF6, SLC25A45,
SNX8, KRR1, CLYBL, PIH1D1, AUNIP, LYPD3, ESD, SDCBP2, SP140, ZNF146, GLO1, SRRT, TRUB2, ARHGAP4, NECAP1, DOLK, AKAP17A, ZNF622, HNRNPC, THAP7, TOM1L2, HEXD, HNRNPA1, RAG2, AP1G1,
ZNF529, MICALL2, DHFR, DTWD2, BANF1, WSB2, HDAC8, CARF, CLN6, CPS1, RPLP1, SLC50A1, PRPF4, SGO2, CYP4V2, ZNF780B, NDUFAF5, RHOA, LNP1, CDH18, HSPB7, RPL36, GAK, QSOX2, TMEM231,
SLC43A2, CNOT10, CDC37L1, RNF121, CDHR1, DLG1, ACSF3, HERC1, CREBL2, CHCHD4, SENP7, RBSN, MOCS1, TM7SF2, DICER1, FIBP, NFATC2IP, ZKSCAN2, NACA, CCNC, AMN1, SAXO2, TSC1, EIF3L, RPL9,
PIM1, MKS1, PAGR1, GOLGA2, LHFPL5, C1QBP, CAMK2N2, SCNM1, ADAT3, SAP30L, MSL1, TRIM24, IL5RA, MRPL3, BCAP29, ATP6V1D, PAF1, DLST, DNAJB11, SREBF1, BBS4, THYN1, MPHOSPH10, ACP2, PLK3,
SAMHD1, CHD3, YTHDF2, TBC1D15, TMEM87B, SCN9A, MINDY3, MAGI2, ZMAT1, TMED7, ZNF510, MT-ND1, NIBAN2, ZNF274, BBIP1, MAPK8, SCRN2, AIRIM, ARL6IP6, JCAD, WASF2, STX7, SNIP1, RENBP, ZNF585B,
HCFC2, SMIM7, KIF11, MYL12A, ZNF764, SLC2A9, ATP5MF, MTIF2, WWC2, PARP1, DGCR8, TSGA10, UBTD2, DTYMK, PPAN, HSPBAP1, SON, BCL2L13, ZNF480, ICAM5, TMEM144, PDSS1, GPS1, MLF2, LPCAT3,
SLC7A7, PIGL, TOR2A, FANCC, ABHD6, TSPAN18, PDPR, CCDC57, MRPL51, CETN2, ABI1, ZCWPW2, HSPBP1, AFTPH, ANKRD17, TENT4A, DLAT, RNF41, LIMA1, SENP1, ZNF552, MCCC2, CD47, FANCG, TCIM,
LGALS3BP, PXMP4, RBM6, CRY2, RPL27, RNF214, CDK5RAP2, EIF5B, ADAT1, MLH1, ZCCHC7, ARAP1, RABGEF1, KCNMB4, RNPEPL1, DAPK1, TAF8, SDF4, HTD2, ATF4, SRD5A3, NSMCE1, ZNF823, PET100, PSMD11,
TPD52L3, BSG, SPATA45, SFT2D3, MCAM, RCAN1, COG1, ALG11, AK9, CEBPA, SHH, TTBK1, INSIG2, MAPK8IP3, DBP, YKT6, KARS1, FECH, CSE1L, CACTIN, TIMM23, NUP37, CLSPN, MAGEF1, C1orf35,
ZNF283, EID1, ADTRP, GSTA3, ABCC11, APTX, CNOT8, PRCP, TRMT13, C18orf21, PPP1R21, FKTN, NIPBL, RNF207, SYCE3, GSTK1, NR0B2, AHSA2P, SLC16A1, MYL12B, GOSR1, MIER3, MAN1A2, KBTBD7, LRRC24,
RPL22, STAMBP, GPR20, DNAJC2, ING3, ATP11B, TTBK2, CAPN15, EEA1, ELK1, CTSZ, NLRP14, TRAPPC2, RBIS, MIX23, AP3B1, ANP32E, ARFGEF1, ARID4A, MICAL2, RANBP10, GAPVD1, SERINC3, SACK1D, ADGRG3,
HTR5A, RPL7L1, TRIM38, C3orf80, SCO1, CEPT1, DCTN6, CHN2, DDX39B, ZBED11, PIP4P1, ESYT3, MMP11, ARID1B, PRNP, ACSF2, MORN2, APEX2, SUN2, INTS10, TMEM214, PGBD4, SRCAP, ATP6V1E1, FADS2,
ZNF362, CCL26, ATAD1, ITGB1, XRN2, PRCC, CTR9, ATRIP, ZNF141, ST13, MARK2, SMIM38, FAHD2A, CTH, MAP3K8, ALDH3B1, POLK, DNAJA1, ZNRF2, COPS9, POM121C, ZFAND6, RUNDC1, ECH1, DDX27,
FAM117A, DAPP1, SORBS1, ZNF611, DROSHA, FOXL2, SYAP1, TWF2, LONP2, TBL3, RAB8B, COG2, PPP2CA, ZNF749, NVL, MTHFR, METAP1D, COPS6, ZNF311, TSPAN4, CFAP69, GFOD2, CD46, EIF4A2, OAT,
TBC1D24, AIDA, GSAP, EPB41L1, C14orf93, OTUD4, OGT, F5, CEACAM21, SLIRP, CYTH2, TRBV23-1, MDK, SPCS1, DNAJC19, YPEL3, ESYT1, CD70, TBCEL, UBE2D4, ZNF668, BIRC2, CENPH, MRM3, SLC4A2,
CLPX, GPKOW, ARHGDIG, NFIB, RIDA, TRNT1, RAB1B, CHLSN, ZNF605, ERBB2, ARHGDIB, BCAT2, NDUFS1, PLA2G6, ANKMY1, AGPAT5, FCRLA, PRPF40B, CHIA, SLC12A1, BICRAL, ZDHHC5, CHPT1, LSR, ERRFI1,
MEAF6, UBE2D3, SRXN1, GCC2, WDR35, PFDN6, MRPL38, ERAL1, POLE, MPHOSPH9, FNDC3A, THAP3, TMEM134, RPTOR, SUPT6H, GRAMD1B, PC, AHCY, CBX1, SLC12A5, CHFR, ALDH4A1, GATD3B, AHCYL1, NOD2,
THAP11, MRPL24, LUC7L2, ADPRS, PANK3, SNX33, UBE2D1, TESPA1, FAM177A1, ZFP30, MRPL16, FTSJ1, GINS3, ZNF214, DVL3, GSDME, LCORL, KLRG1, EMC9, FGFR1OP2, ALDH3A2, WDSUB1, BORCS7, XPO7, RAB5A,
OMG, ARHGEF18, TADA3, PSRC1, DXO, UNC50, DCBLD1, NR2F2, PYROXD2, SKIC2, FADS6, TMED1, SLC41A2, INPP5K, ENDOV, NMNAT1, ZNF449, NAT1, ANKRD37, ETV6, SLF1, NECTIN1, ANP32B, ARHGAP19, COX7A2,
DYNC1I1, SOWAHD, INTS6L, ESPNL, DDX23, SACM1L, BZW2, CHKB-CPT1B, GTPBP4, RBM18, RAD51C, MOSMO, RTEL1, H4C1, SOX18, STARD7, TLCD2, APOL6, SPTLC1, STX16-NPEPL1, CNIH1, THSD4, RRM1, IQANK1, NCOR2,
DCLRE1A, NDUFA13, FNTA, MVB12A, TRIM21, CSH2, DNAJC16, PIGP, POGZ, HECW1, PEF1, BCKDHA, GTF2F1, MTCH1, ZNF558, EPB41L2, THAP10, CEP192, OSCAR, WRAP53, STAT1, AMDHD1, MBTD1, USPL1, GMDS,
FBXW2, SPDL1, LRRN4, KRT18, POLR1H, IFT56, HPS3, SLC25A28, MRPL50, EIF4G2, TMEM208, RAB14, ANKS3, MSH5, IER3, BPNT2, MAP3K11, RNF115, CASC3, PHF1, YTHDF3, IVNS1ABP, SERINC5, RAB3IP, MKKS,
GALR2, PICK1, PARP4, SLC25A38, SCAF11, ATG13, HACD2, CEP85, UBFD1, COL5A1, ORC2, POLR3A, SLC35G2, ZNF501, EDC3, TMEM106B, OGFOD3, ACTR8, KLF6, EMSY, DCTN2, ZNF485, ERGIC1, MTMR12, DLGAP5,
WDR87, CCDC127, PDE3A, ELOC, SLC38A6, COQ6, ELOB, DNM2, FBXL12, USP19, BAZ1B, MTERF3, CELF4, ARMC10, PRR7, ARHGEF6, TMEM242, GPLD1, AGBL2, VEZT, RHOG, RPA2, TIMM29, FERMT2, N4BP2,
PCDH12, RPL30, C8G, DGKA, DOCK6, ZSCAN18, SAMD13, RALGAPB, KMT2A, NKPD1, RAG1, HADHA, HDAC7, NNMT, TMEM217, WDR46, TNFSF9, NUP210, DELE1, CNOT2, CDC25B, PHF8, CDC23, DOCK9, DOP1A,
SMIM13, SLC44A1, NXF1, H2AC11, UTP18, ZNF740, COX19, FBL, JAGN1, MOCS3, IFT172, NRL, PLAA, IFT70B, RPL32, IRGQ, MRPL27, KMT5A, USP35, ZNRF1, TMCC3, B4GALT7, F2RL3, B2M, SMDT1,
SH2D2A, SERPINB6, RPP14, LEPROT, NACC1, SOCS5, RRP15, ZNF564, CTU2, CARD19, TACC3, LSM5, MADD, FOXP1, AFF1, MDM4, SDAD1, TFAM, FNDC11, ALG8, EXOC3L1, PSMG2, DDX59, MOV10L1, SCO2,
SPSB3, C19orf25, SNX5, SEH1L, GFI1B, XTBD1, GNPDA1, DUSP11, NDUFA6, TBCE, PMS2, SYNGAP1, SPOCK3, MFSD8, ECI1, TTC9C, TOGARAM1, ZNF782, ZNF850, CCDC82, NOX5, NUDT4B, TRIM62, PSMD3, IP6K1,
MEPCE, GLI1, VPS26B, GK, XKR9, EHHADH, RABAC1, CNIH4, RABGGTB, DKKL1, MFSD6, TTF1, LSM10, AMDHD2, GNL3L, PER1, ARL2BP, CEBPB, EFHD1, ARL5A, GOLGA8B, GANC, PPFIBP1, PGBD2, CECR2,
ZNF397, NR3C2, SLC40A1, HEATR4, ECI2, HOOK2, MGST2, CDHR2, SFMBT2, SLCO3A1, PHACTR2, CIPC, SPRYD4, THBS4, PGAP3, ZNF513, G6PC3, MCM9, KLHL18, AURKB, GLYR1, HSPA9, PGS1, GABARAPL2, H2AC12,
TRAPPC1, FASTKD4, JAKMIP1, ZNF207, RXFP4, FREM1, RAB39A, CACNA1A, SRSF5, LCMT2, AFG2A, LEPROTL1, ERI3, SLAIN2, POC1B, LMBRD1, PIK3R2, GLI4, ARHGEF37, VDAC3, GARRE1, MAST2, POLR2H, TFCP2, SPMAP2L,
SARS1, ASH1L, TP53BP1, C1orf159, PNPLA2, MAU2, SPIRE2, EFNA3, PLK5, PDHB, UBE2M, RILP, ATG10, THBS3, JSRP1, NAGK, CXXC1, MTOR, IL1RAP, ZFP14, SGSM2, CNOT4, NUP93, ZCCHC17, KMT2D,
TFRC, LARP4B, TMEM204, TUBE1, PCED1B, DSCR4, PDCL, POP4, SCAMP3, SIGIRR, CCND1, PTCD3, RPL7, ORC3, ZNF846, ST20, ITGB2, MRPS17, MPPE1, EIF2B5, PLA2G15, KLHDC10, IDH3B, C11orf65, PIGW,
CHCHD7, PRADC1, WFDC3, HBD, ATRN, ULBP2, SRPRB, PAXBP1, MED11, AXDND1, KIAA0930, OPTC, LRIF1, FBXO9, EP400P1, KNOP1, TMEM100, RCN3, BAZ2A, MAPKAPK3, PIGY, SLC25A19, PALMD, IST1, TCP11L2,
PSMD7, METTL3, CLDND2, TRAPPC2B, PSEN1, DUSP16, PCSK7, TXNDC11, ESR2, TRMT5, TNPO3, NARF, ST7L, CEP20, TMEM147, DDX24, TMTC3, STX4, SMIM30, EXOC1, BIN3, CCDC169, GDF9, COPS2, NDUFAF7,
MOK, FPGS, HNRNPA3, ALG6, PPP1R3E, ARRB2, TPRN, SNRPB, XPC, SMIM12, SMS, UTP23, VIPAS39, SLC26A4, NAPEPLD, ATP13A2, DHDDS, ING4, SYBU, NDUFAF1, ZDHHC4, LIN54, DCHS2, STX5, HPD,
DLL3, C10orf143, QARS1, RD3L, DVL2, REXO5, USP7, PNPLA6, SURF1, LIMS1, COQ10B, LSM7, ZFP90, CPAMD8, ASB2, PKD1, THTPA, PHB1, P2RY6, MTX1, ROGDI, FSD1L, MAN2A2, PHAX, UBE2QL1,
R3HDM4, ACY1, NUP188, HDHD3, CYP1A1, MCRS1, ZEB2, P2RX6, TTC19, ADIPOR1, MRPL17, VTI1A, CRNKL1, NT5DC2, ZNF385A, GTF2I, UBXN10, CLEC17A, PIH1D2, NUF2, SCUBE2, BCAN, CTSF, ZNF639, ZMAT5,
COLEC10, PHF6, SKA3, PSMB4, SH3BP5L, C5orf22, BTRC, ZNF589, TRAPPC6B, CATSPERD, SCNN1A, PCTP, GOLT1A, PRKRIP1, AAK1, PIERCE1, ZW10, MED15, NDE1, RPS28, TIGD4, ERCC5, KLK4, ZNF570, ZKSCAN4,
CCDC6, UBAC1, CHST2, ZFP1, SNX27, TSC22D2, UQCC4, TUBD1, TXLNA, SMAD7, HROB, UBE4B, RAPGEF1, ZNF800, TEN1, SNRPC, TXNL1, SCAMP4, COX6A1, ASIP, HNRNPD, SMIM15, XPNPEP3, ATP6AP2, EXPH5,
CLNS1A, HERPUD1, AAMP, PBK, RBFA, PLAG1, MRPS9, TRMT1L, MARS1, EPOR, ADCK1, TUBGCP4, UGT8, RABEPK, ABLIM2, SEC31A, KCNH4, CCDC60, LBX2, C6orf89, ZFYVE27, PTTG1IP, TRIM69, PSCA, COX5A,
NUTF2, C1orf174, BRSK1, YTHDC2, FBXW11, IFT70A, SHC1, PALM2AKAP2, XRRA1, SOD2, WDR90, EEF2, LNPK, TACC1, ELF3, YAE1, LSM6, VPS29, RHOB, PCYT2, HPGD, ZNF250, SMG8, SIMC1, ZBTB34,
MSL2, HSP90AA1, DDX41, MOGS, NBPF1, FOXO4, FADS1, RPS6KA5, ADAM9, TPRA1, DCAF8, TRAPPC2L, RPS20, GABARAP, SVBP, PLEKHJ1, RBM15B, ATXN7, ING5, CDYL, DMWD, ZNF222, FEM1A, GNAL, DELEC1,
NCOA3, QTGAL, FAM169A, NCOA2, ZNF681, SNX24, UBE2N, TMEM115, DUSP5, NRSN2, CHMP5, COPS7B, SLC33A1, TSNAX, RAB33B, TMEM184A, MRPS14, R3HDM2, SLC39A6, MAP2K5, URB2, XRCC6, DCAF12, FBXO3, ZRANB2,
CDK20, SPATA2, VEZF1, PPP3R1, TEFM, NCR1, ATP5PD, SAP30, FZD5, TPT1, MRPS25, MTDH, TNRC6A, FUOM, SMCR8, CAMTA2, CGGBP1, TUT1, C12orf43, CEACAM19, DPP8, ZNF665, GPSM3, TAF1L, MLLT1,
SARAF, CHD1, SAP130, ZFP36, TOR1AIP1, NENF, FDX2, NPRL2, SMAD5, TFF3, AGA, ZNF175, MAPKAPK5, CDC73, DNPH1, CT62, ARRDC3, TCEANC2, ZNF527, MRM1, NOL8, RNGTT, DNAJB14, IFT88, RCN2,
ATIC, IRAK1, RGS19, ZNF350, COX17, TOPBP1, GDF15, TAS1R1, EFHC1, POFUT4, CCNG1, GNAI2, ZNF133, AJAP1, TMEM267, TRIP13, MIA, PACS2, ZNF446, ZFPL1, KMT2E, SAMD10, TANK, DHRS4, DNAAF8,
PRMT6, MYLK, TMUB2, CYB561A3, ABTB1, CCDC97, TACO1, ESS2, PYCR1, DYNLRB1, NFXL1, NSUN3, PPID, NDUFA7, ILF3, MT-ND2, DAAM1, KRT10, ISG20L2, SLC4A1AP, ACAD11, CCNE1, REV3L, AGT, PRSS27,
EMC1, SPOPL, ZBTB41, NDUFB5, MYH9, GPR137, KIAA0513, CUTA, ATG5, ANTXR1, HACE1, SERPINC1, PDP1, SESTD1, ZNF500, TARS2, PCGF2, DHX40, PNN, RSRP1, ZNF233, RRP12, HYOU1, GHITM, RBMS2,
LRCH3, LRRC69, RAB18, NUDT12, ZBED1, TMEM255B, TMEM139, INTS9, BRINP3, NUCB2, GORAB, ACSL6, TNFRSF10A, CD37, GNL1, CFAP46, FTO, CATSPERG, FAM228B, ZNF772, CPSF1, CRADD, GZF1, ASNS, FBXW8
